Organism: Candidozyma auris
Source: Gene Ontology annotations
Aspect: biological process
Evidence codes: IMP mutant phenotype

Genes annotated directly (1):
- UPC2 (Upc2p): acts upstream of or within, IMP PMID:38206035

GO term: regulation of cellular response to drug
Any process that modulates the frequency, rate or extent of cellular response to drug.
Identifier: GO:2001038
Parent terms: is a regulation of cellular process; is a regulation of response to drug
Regulates: regulates cellular response to xenobiotic stimulus
